Disease: serine deficiency
Species: Rattus norvegicus
Database: Rat Genome Database disease ontology annotations
Description: An amino acid metabolic disorder that has material basis in defects in the biosynthesis of the amino acid L-serine.
Identifier: DOID:0050721
Synonyms: neurometabolic disorder due to serine deficiency
Parent terms: is a amino acid metabolic disorder
Child terms with annotated genes: PHGDH deficiency (1); PSAT deficiency (1); PSPH deficiency (1); Neu-Laxova syndrome 2 (1); Neu-Laxova syndrome 1 (2)
Evidence codes: ISO sequence orthology

Genes annotated directly (2):
- Psat1 (phosphoserine aminotransferase 1): ISO from ClinVar PMID:16199547
- Psph (phosphoserine phosphatase): ISO from ClinVar PMID:24033266

Further genes annotated to more specific terms (1):
- Phgdh (phosphoglycerate dehydrogenase)
